alimentary system development variant
Caenorhabditis elegans, WormEnrichr library Phenotype AutoRIF Predicted zscore

Set type: genes predicted for the term from their co-expression with genes already linked to it

Genes (200):
adr-1, afd-1, alg-2, arf-1, arrd-1, arrd-4, attf-2, atz-1, bath-9, baz-2, bed-2, bet-2, C01G6.3, C05D9.7, C06E1.1, C07D10.5, C08B11.9, C08F1.10, C16H3.3, C35E7.5, C36B7.6, C39B5.2, C40A11.2, C40A11.3, C40A11.4,
C40A11.6, C52B9.8, C56E6.2, cav-1, cbp-1, cdc-14, cdc-25.2, cdk-4, cdl-1, cdt-1, cec-1, cec-4, cec-8, ced-11, ceh-16, ceh-20, ceh-27, ceh-86, cfz-2, chd-3, chd-7, chdp-1, cht-1, citk-1, cks-1,
clec-196, clec-266, cnt-2, coh-1, copz-1, cst-1, cTel55X.1, cyd-1, dgn-1, dhhc-1, die-1, dpy-22, dpy-27, dpy-30, dsl-3, E02D9.1, ebax-1, EEED8.15, efl-3, elof-1, elt-1, epc-1, ergi-1, eya-1, F09C8.2,
F13C5.2, F22B5.10, F33E2.5, F33H2.3, F44F1.6, F46E10.2, F46H5.4, F48E3.6, F48F7.6, F52D10.2, F53B3.5, F53G2.1, F53H1.4, F54D5.5, F58H1.5, F59C12.3, fbxc-40, fbxc-51, flcn-1, gei-4, gna-1, hcp-6, hel-1, hil-2, hil-3,
his-24, his-72, hlh-14, hlh-2, hmg-1.1, hmg-1.2, hmg-11, hrpa-1, hrpr-1, ife-4, igcm-3, inx-2, inx-3, irx-1, K04B12.2, kal-1, lbp-1, let-19, let-418, let-526, lgg-1, lido-9, lin-32, lin-66, lmp-1,
lnp-1, lron-11, lsy-22, mag-1, mec-8, mig-13, mig-2, mnp-1, mrg-1, nhr-25, nono-1, nova-1, nra-3, nsy-1, pabp-2, pbrm-1, pix-1, pkn-1, pola-1, pqn-21, pqn-53, pxd-1, R02D5.1, R04A9.7, R11G1.7,
rnp-2, rsp-2, rsp-4, rsp-6, sam-4, sax-3, sdn-1, selt-1.1, sex-1, skr-20, skr-21, snr-3, spdl-1, sto-1, swsn-1, swsn-4, swsn-7, sys-1, T03F1.6, T05H10.4, T05H4.11, T09B4.5, T22B7.4, T22C8.3, T23C6.4,
T24B8.3, T26C12.3, T28A11.22, tam-1, tcl-2, top-1, tres-1, tsp-21, ubc-3, unc-130, unc-37, unc-84, vab-23, Y17G9B.2, Y48A6B.3, Y49A10A.2, Y49F6C.2, Y65A5A.1, Y69A2AR.28, Y71F9AL.6, Y82E9BR.17, zip-7, ZK1053.4, ZK484.3, ztf-29
